Organism: Homo sapiens
Source: ChEA3 tissue library, prostate
Content: genes co-expressed with the factor in samples of this tissue

Co-expressed genes (300):
MPDZ ARID1B UTRN ZNF577 ZNF704 GK5 ZBTB20 PHC3 HOOK3 N4BP2L2 BLTP1 SECISBP2 DPY19L3 LPP SMAD4 ARHGEF38 TSHZ2 NKTR DDX17 ABI2 WDR27 SHPRH INO80D UTY MYO9A
GCC2 SORBS2 MON2 ZNF292 UBN2 ZNF224 AFF1 ZNF814 CPLANE1 FARP1 ZNF649 TXLNGY RAB3IP N4BP2 CFLAR ZNF350 RGPD5 ZKSCAN1 TAB3 GRK3 ABCA5 BAZ2B TNRC6B CENPC TTC3
PPP1R9A SLC25A27 MBD5 CD302 CCSER1 USF3 BRAF AC074141.3 ZNF493 PNISR ZNF841 DMTF1 ALG13 SMARCA2 FBXL20 PLEKHA5 STEAP4 LRCH3 ZNF587B OGT ANKRD36 RBM47 SMAD2 NHLRC2 PBOV1
MDM4 SENP6 ENOSF1 POU5F2 ZNF875 HLA-DQA1 RBM33 EFHC1 USP34 TET2 NBEA EFCAB13 LRRN3 ZNF587 TIGD1 TPM3P9 RP11-124L9.2 REV3L CC2D2A LRRTM2 INTS6 NOPCHAP1 ZNF233 ARL17B GOLGA2P5
PHF21B AKAP9 RORA BRWD1 SPDYE16 PDE3B GSAP RALGAPA2 ZNF506 AFDN PM20D2 AHI1 GNAQ CFAP44 ZDHHC21 FNTA PSMG4 CSGALNACT1 TVP23C SMG1 RP11-274B21.1 WSB1 TMEM178B RP11-226E21.4 CCDC125
FGF13 CARD8 ZKSCAN8 NPHP3 ATP8A1 FRMD4A GOLGB1 CA5B B4GALNT2 NOTCH2NLA ZNF432 BPTF STON1 LRCH1 MTMR10 ZNF439 ZFP14 RP11-437B10.1 TBCK PCMTD1 ZNF585A PAPPA THADA ZNF333 REL
FAM241A UNC5C MKLN1 RP11-188C12.2 ZNF33A ZMAT1 GOLGA4 RUFY3 CPNE4 AC024560.3 ZNF562 AC092881.1 RGPD6 MPV17L FNIP2 ZNF662 SYT17 ELK4 CATSPER2 ATXN3 CHD9 ZNF37BP ANKRD12 ATM LONRF2
ATXN1 EIF2AK2 NPIPB4 ALMS1 KANSL1 ICA1L SMG1P1 ELF2 CHD6 ZNF280D AP000769.1 NSUN7 ITGA1 KDM5D LRP2BP POLR2J3 WDFY3 RP11-1023L17.1 AAK1 ATF7IP PLA2R1 VPS36 NSD3 PARD3B CREBRF
ERVW-1 VPS13C LRRC37A3 TCF4 PFN1P2 PIAS2 GPATCH2L TCAF2 FSIP2 KANSL1L PIKFYVE ZNF507 RSPH3 RP11-124L9.1 ATXN7 FOXP1 MRTFB KIF13B FRK GTF2IRD2 SMG1P3 APOL4 MAML3 RPAP2 ATXN2
ASH1L GPM6B ARL17A TRIM13 CSPG4P12 AC073333.1 AGO3 SETD2 OPHN1 KIAA0825 ZNF226 GNE ZNF417 GARNL3 RP11-393I2.2 RALGAPA1 FBXO25 ZNF264 ARHGEF7 HERC2P9 MTRFR TAS2R30 ZNF559-ZNF177 SATB1 ZNF615
INTU BEND4 ZNF117 ZNF141 LUC7L2 ZNF483 PPIP5K2 SOS1 DIP2C-AS1 CARINH KMT2C LRRC37A2 ZNF761 FAM120B FAM47E ZNF528 LHFPL5 ZNF407 ZNF26 ATP9B SYNJ2BP NFX1 ZNF331 RP11-64K7.1 ADAM32
PBX1 DMD PSMD10P1 ITPR1 RIC3 DNAJC10 DLGAP1 NPIPB5 ANKRD36B KMT2E PLCB1 SLC22A5 CBLB ZNF445 BOD1L1 DOP1A FAM221A MAPKAPK5 CHD2 UNC80 ACVR2B GPRASP1 PDLIM5 CHN2 GARRE1

Transcription factor: NFIB (nuclear factor I B)
